Organism: Homo sapiens
Source: Human Reference Atlas ASCT+B tables
Organ: bone marrow
References: https://doi.org/10.1016/j.exphem.2018.09.004

Gene markers (5):
- VPREB1 (V-set pre-B cell surrogate light chain 1)
- IGHD (immunoglobulin heavy constant delta)
- PAX5 (paired box 5)
- IGHM (immunoglobulin heavy constant mu)
- CD19 (CD19 molecule)

Protein markers (4):
CD10+, CD127-, CD19+, CD34-

Cell type: precursor B cell, bone marrow
Located in: Bone marrow
